Organism: Mus musculus
Source: Mouse Genome Informatics, Mammalian Phenotype annotations of single-gene genotypes

Genes whose perturbation gives this phenotype (26):
- Bsnd (barttin CLCNK type accessory beta subunit): Bsnd<tm1Suc>/Bsnd<tm1Suc> PMID:21593186
- Clcn2 (chloride channel, voltage-sensitive 2): Clcn2<em1Uis>/Clcn2<+> PMID:31727896
- Cldn7 (claudin 7): Cldn7<tm1Yche>/Cldn7<tm1Yche> PMID:19759267
- Cul3 (cullin 3): Cul3<tm1.1Arte>/Cul3<+> PMID:26286618
- Dkk3 (dickkopf WNT signaling pathway inhibitor 3): Dkk3<tm1Cni>/Dkk3<tm1Cni> PMID:22918120
- Kcne1 (potassium voltage-gated channel, Isk-related subfamily, member 1): Kcne1<tm1Sfh>/Kcne1<tm1Sfh> PMID:11438691
- Kcne3 (potassium voltage-gated channel, Isk-related subfamily, gene 3): Kcne3<tm1Gwab>/Kcne3<tm1Gwab> PMID:24225147
- Kcnk3 (potassium channel, subfamily K, member 3): Kcnk3<tm1Sgb>/Kcnk3<tm1Sgb> PMID:22918120
- Klhl3 (kelch-like 3): Klhl3<tm1.1Slin>/Klhl3<+> PMID:30148674; Klhl3<tm1.1Slin>/Klhl3<tm1.1Slin> PMID:30148674
- Nedd4l (neural precursor cell expressed, developmentally down-regulated gene 4-like): Nedd4l<tm1.2Blyg>/Nedd4l<tm1.2Blyg> PMID:18524855
- Npr1 (natriuretic peptide receptor 1): Npr1<tm1.1Rsha>/Npr1<tm1.1Rsha> PMID:23464624; Npr1<tm1.1Rsha>/Npr1<+> PMID:23464624
- Nr3c1 (nuclear receptor subfamily 3, group C, member 1): Nr3c1<Gt(ESKN92)Hgs>/Nr3c1<+> PMID:18697839
- Nr3c2 (nuclear receptor subfamily 3, group C, member 2): Nr3c2<tm1Gsc>/Nr3c2<tm1Gsc> PMID:9689096; Nr3c2<tm1Gsc>/Nr3c2<+> PMID:9689096
- Pcmt1 (protein-L-isoaspartate (D-aspartate) O-methyltransferase 1): Pcmt1<tm1Shs>/Pcmt1<tm1Shs> PMID:9482793
- Ren1 (renin 1 structural): Ren1<tm1.2Sig>/Ren1<tm1.2Sig> PMID:19822797
- Samd1 (sterile alpha motif domain containing 1): Samd1<tm1Pfi>/Samd1<+> PMID:36810619
- Scnn1b (sodium channel, nonvoltage-gated 1 beta): Scnn1b<tm1Wsh>/Scnn1b<tm1Wsh> PMID:9990092
- Sgk1 (serum/glucocorticoid regulated kinase 1): Sgk1<tm1Kuhl>/Sgk1<tm1Kuhl> PMID:12417564; Sgk1<tm1.2Palm>/Sgk1<tm1.2Palm> PMID:18385268
- Slc26a3 (solute carrier family 26, member 3): Slc26a3<tm1Sole>/Slc26a3<tm1Sole> PMID:17001077
- Slc4a4 (solute carrier family 4 (anion exchanger), member 4): Slc4a4<tm1Ges>/Slc4a4<tm1Ges> PMID:17192275; Slc4a4<tm1.1Slin>/Slc4a4<tm1.1Slin> PMID:21228764
- Slc9a3 (solute carrier family 9 (sodium/hydrogen exchanger), member 3): Slc9a3<tm1Ges>/Slc9a3<tm1Ges> PMID:9662405
- Stk39 (serine/threonine kinase 39): Stk39<tm1.2Slin>/Stk39<tm1.2Slin> PMID:20813865
- Strn (striatin, calmodulin binding protein): Strn<tm1a(KOMP)Wtsi>/Strn<+> PMID:25368024
- Tgfb1 (transforming growth factor, beta 1): Tgfb1<tm1Mki>/Tgfb1<tm1Mki> PMID:23503843
- Vav2 (vav guanine nucleotide exchange factor 2): Vav2<tm1Tnr>/Vav2<tm1Tnr> PMID:17202406
- Vav3 (vav guanine nucleotide exchange factor 3): Vav3<tm1Xrb>/Vav3<tm1Xrb> PMID:16767097

Phenotype: increased circulating aldosterone level
increased in the blood concentration of the hormone that is secreted by the adrenal cortex and regulates sodium conservation and potassium secretion in the distal renal tubule
Identifier: MP:0002666
Synonyms: alsosteronism; hyperaldosteronism
Parent terms: is a increased circulating mineralocorticoid level; is a abnormal circulating aldosterone level
